# triple-negative breast cancer

Organism: Mus musculus
Source: Rat Genome Database disease ontology annotations
Evidence codes: IAGP association of genotype and phenotype; IMP mutant phenotype; ISO sequence orthology

A breast cancer that is characterized by the absence of estrogen, progresterone and HER2 (EBBR2) receptors.

Genes annotated directly (9):
- Antxr1 (anthrax toxin receptor 1): ISO PMID:21965755
- Barhl1 (BarH like homeobox 1): ISO PMID:28956815
- Brca1 (breast cancer 1, early onset): ISO from ClinVar PMID:25741868
- Chek2 (checkpoint kinase 2): ISO from ClinVar PMID:26328243
- Frmd3 (FERM domain containing 3): IAGP from MouseDO
- Kdm6a (lysine (K)-specific demethylase 6A): ISO PMID:32923150
- Pdcd1 (programmed cell death 1): treatment, IMP PMID:32194569
- Slc2a9 (solute carrier family 2 (facilitated glucose transporter), member 9): ISO from ClinVar PMID:25741868
- Trp73 (transformation related protein 73): ISO PMID:17446929

Genes annotated directly: ISO from ClinVar (4):
Ca9, Cdc20b, Loxl2, Mre11a

Identifier: DOID:0060081
Synonyms: HR-/HER2- breast cancer; HR-negative/HER2-negative breast cancer; human epidermal growth factor receptor 2 negative/hormone receptor negative breast cancer; TNBC; triple-negative breast cancer (TNBC / HR-/HER2-); triple-receptor negative breast cancer
Parent terms: is a HER2 negative breast cancer; is a hormone receptor-negative breast cancer
